Organism: Mus musculus
Source: Rat Genome Database disease ontology annotations (part 1 of 2)
Further genes annotated only to more specific terms: 2744
Evidence codes: IAGP association of genotype and phenotype; IEP expression pattern; IGI genetic interaction; IMP mutant phenotype; IPI physical interaction; ISO sequence orthology

Genes annotated directly (505):
- 4930550C14Rik: ISO from ClinVar PMID:10330348
- Abca1: ISO from ClinVar PMID:10525055
- Abcb6: ISO from ClinVar PMID:25741868
- Abl1: ameliorates, ISO PMID:32850446 | disease progression, ISO PMID:32850446
- Aco1: ISO from ClinVar PMID:25741868
- Acot9: ISO from ClinVar PMID:25741868
- Ada: disease progression, ISO PMID:11114712
- Adam10: severity, ISO PMID:31565100
- Adam28: ISO PMID:27661126 | severity, ISO PMID:31565100
- Adgrb1: ISO PMID:9772287
- Adm: ISO PMID:21839130
- Aen: ISO from ClinVar PMID:28492532
- Aff4 (AF4/FMR2 family, member 4): disease progression, ISO PMID:35223479
- Afg2a: ISO from ClinVar PMID:25741868
- Agrn: ISO from ClinVar PMID:25741868
- Akt1: ISO from OMIM; ISO from ClinVar PMID:17576681 | ameliorates, ISO PMID:30789971 | disease progression, ISO PMID:21425139 | susceptibility, ISO PMID:17611497
- Akt2: ISO from ClinVar | onset, ISO PMID:11756242
- Aldh18a1: ISO from ClinVar PMID:25741868
- Aldh7a1: ISO from ClinVar PMID:25741868
- Alx4: ISO PMID:17101318; ISO PMID:26918234
- Amer1: ISO from ClinVar; ISO PMID:26071483; ISO from ClinVar PMID:28492532; 1 more | onset, ISO PMID:31243121
- Antxr1: ISO PMID:21573768
- Anxa2 (annexin A2): ISO from ClinVar PMID:28492532
- Ap2s1: ISO from ClinVar PMID:24033266
- Apc: IAGP from MouseDO; ISO from OMIM; ISO from ClinVar PMID:10077047; 1 more
- Apoc3: disease progression, ISO PMID:31502404
- Arid1a (AT-rich interaction domain 1A): ISO from ClinVar | disease progression, ISO PMID:25561809 | exacerbates, ISO PMID:31263894
- Arid2: ISO from ClinVar | exacerbates, ISO PMID:33262464
- Arl13b: ISO from ClinVar PMID:25741868
- Arpin: ISO from ClinVar PMID:28492532
- Asap3: IMP PMID:28502111 | disease progression, ISO PMID:28502111
- Atf7: disease progression, ISO PMID:26148593
- Atm: ISO from ClinVar PMID:10397742; ISO PMID:23437304 | disease progression, ISO PMID:16533773; ISO PMID:30814645
- Atp13a4: ISO from ClinVar PMID:25741868
- Auh (AU RNA binding protein/enoyl-coenzyme A hydratase): ISO from ClinVar PMID:25741868
- Aurka: ISO from ClinVar PMID:25741868 | susceptibility, ISO from OMIM
- Axin2: ISO from OMIM; ISO from ClinVar PMID:11017067; ISO from ClinVar PMID:12101426; 2 more | disease progression, ISO PMID:31632692 | treatment, ISO PMID:29534875
- Azgp1: ISO PMID:29755407; ISO PMID:32525817 | disease progression, ISO PMID:23393224
- Bambi: disease progression, ISO PMID:18756595
- Bard1: ISO from ClinVar PMID:25741868
- Barhl2: severity, ISO PMID:27453340
- Bax: ISO from OMIM; ISO from ClinVar PMID:10984511
- Bcor: treatment, ISO PMID:27880939
- Bcs1l: ISO from ClinVar PMID:28492532
- Birc2: ISO from ClinVar | exacerbates, ISO PMID:27827395
- Birc3: ISO PMID:30653121 | exacerbates, ISO PMID:27827395
- Birc5: ISO PMID:27827395
- Blm: ISO from ClinVar PMID:25186949
- Braf: ISO from OMIM; ISO from ClinVar PMID:12198537; ISO from ClinVar PMID:16439621; 2 more
- Brca1: ISO from ClinVar PMID:25741868 | disease progression, ISO PMID:16533773 | onset, ISO PMID:20862552
- Brca2: ISO from ClinVar; ISO from ClinVar PMID:20104584 | severity, ISO PMID:16533773
- Brip1: ISO from ClinVar PMID:16116423 | severity, ISO PMID:22526901 | susceptibility, ISO PMID:27165003
- Btk: disease progression, ISO PMID:31518438 | exacerbates, ISO PMID:31238520
- Bub1: ISO from OMIM; ISO from ClinVar PMID:17576681 | susceptibility, ISO PMID:9521327
- Bub1b (BUB1B, mitotic checkpoint serine/threonine kinase): ISO from OMIM; ISO from ClinVar PMID:15475955; ISO from ClinVar PMID:17576681
- C2cd3: ISO from ClinVar PMID:25741868
- Calr: ISO from ClinVar; ISO PMID:26913609
- Card14: ISO from ClinVar PMID:25741868
- Casp9: ISO PMID:21538054
- Casz1: ISO from ClinVar PMID:25741868
- Cbl: disease progression, ISO PMID:30029779
- Ccdc88c: ISO from ClinVar PMID:18414213
- Ccnd1: ISO from OMIM; ISO from ClinVar PMID:25741868
- Ccnd2: ISO PMID:28933597; ISO PMID:31511084 | severity, ISO PMID:19508551
- Cd101 (CD101 antigen): ISO from ClinVar PMID:25741868
- Cdc73: ameliorates, ISO PMID:21315421
- Cdh2: ISO from ClinVar PMID:25741868
- Cdh23: ISO from ClinVar PMID:24033266
- Cdkn1b: ISO from ClinVar PMID:25741868
- Cep164: ISO from ClinVar PMID:25741868
- Cep41: ISO from ClinVar PMID:17576681
- Ces1d: severity, ISO PMID:33878036 | treatment, ISO PMID:33878036
- Chd4: ISO PMID:28486105 | exacerbates, ISO PMID:29467924
- Chek2: ISO from ClinVar PMID:10617473; ISO from ClinVar PMID:32805687; ISO from ClinVar PMID:32885271; 7 more | susceptibility, ISO PMID:17145815
- Ciao2a: ISO from ClinVar PMID:28492532
- Clcn2 (chloride channel, voltage-sensitive 2): ISO from ClinVar PMID:25741868
- Coasy: ISO from ClinVar PMID:25741868
- Cog2: ISO from ClinVar PMID:25741868
- Cog5: ISO from ClinVar PMID:25741868
- Col4a2: ISO from ClinVar PMID:25741868
- Col6a3: ISO from ClinVar PMID:18414213
- Col7a1: ISO from ClinVar PMID:25741868
- Col9a2: ISO from ClinVar PMID:17576681
- Col9a3: ISO from ClinVar PMID:25741868
- Csf1r: exacerbates, ISO PMID:32118593
- Ctnna1: ISO from ClinVar PMID:28492532
- Ctnnb1: ISO from OMIM; ISO from ClinVar PMID:10192393; ISO from ClinVar PMID:12466115; 1 more | disease progression, ISO PMID:17893236 | treatment, ISO PMID:32682784
- Ctnnbl1: ISO PMID:21537400
- Ctps1 (cytidine 5'-triphosphate synthase 1): ISO from ClinVar PMID:28492532
- Ctps2: resistance, ISO PMID:21378502
- Ctrc: ISO from ClinVar PMID:25741868
- Cux1: exacerbates, ISO PMID:33014778
- Cwf19l1: ISO from ClinVar PMID:25741868
- Cxcr4: ISO PMID:29481800; ISO PMID:32110952 | ameliorates, ISO PMID:33617803 | disease progression, ISO PMID:27330310; ISO PMID:28739729; ISO PMID:33429333 | exacerbates, ISO PMID:29719205 | severity, ISO PMID:28515923
- Cyb5a: ISO from ClinVar PMID:25741868
- Cyp24a1 (cytochrome P450, family 24, subfamily a, polypeptide 1): ISO PMID:23463632; ISO PMID:24213465; ISO PMID:26997443; 1 more | disease progression, ISO PMID:26260259 | severity, ISO PMID:28821819 | sexual dimorphism, ISO PMID:20398751 | susceptibility, ISO PMID:24562971; ISO PMID:31802707; ISO PMID:33504116
- Cyp2e1: ISO PMID:30489355
- Dab2ip: disease progression, IMP PMID:26564738; ISO PMID:26564738; ISO PMID:31081086 | treatment, ISO PMID:30974224
- Dapk2: ISO from ClinVar PMID:28492532
- Dcc: ISO from OMIM; ISO from ClinVar PMID:25741868
- Dcstamp: ISO from ClinVar PMID:25741868
- Ddr1: IEP PMID:30666650 | severity, ISO PMID:29438985
- Ddr2: disease progression, ISO PMID:28476831
- Ddx3x: ISO PMID:31391454 | ameliorates, ISO PMID:31391454 | exacerbates, ISO PMID:26892600; ISO PMID:27007150 | treatment, ISO PMID:26087195
- Diaph1: ISO from ClinVar PMID:24033266
- Dicer1 (dicer 1, ribonuclease type III): disease progression, ISO PMID:24649159 | susceptibility, ISO PMID:30833603
- Dlc1: ISO from OMIM; ISO from ClinVar PMID:10649492; ISO from ClinVar PMID:17576681; 1 more
- Dmd: ISO from ClinVar PMID:14695533
- Dnajb11: ISO from ClinVar PMID:25741868
- Dnajc13: ISO from ClinVar PMID:25741868
- Dnajc21 (DnaJ heat shock protein family (Hsp40) member C21): ISO from ClinVar PMID:25741868
- Dock2: ISO from ClinVar PMID:25741868
- Dpyd: ISO from ClinVar PMID:10071185; ISO PMID:23197286
- Dsn1: disease progression, ISO PMID:27329586
- Duox2: ISO from ClinVar PMID:12110737
- Dysf: ISO from ClinVar PMID:25741868
- Eef1e1: ISO PMID:21789020
- Eef2: ISO PMID:24589652
- Efl1: ISO from ClinVar PMID:28492532
- Egf: ISO from ClinVar PMID:25741868
- Egfr: ISO PMID:15269313; ISO PMID:21398618 | resistance, ISO PMID:20010090
- Egln3: ISO from ClinVar PMID:25741868
- Eif5a: disease progression, ISO PMID:23322277
- Emx2: ameliorates, ISO PMID:27712600
- Eng: ISO from ClinVar PMID:24033266
- Ep300: ISO from OMIM; ISO from ClinVar PMID:15706485
- Erbb2: ISO from ClinVar PMID:28492532
- Erbb4: susceptibility, ISO PMID:18094435
- Ercc1: ISO PMID:16951227; ISO PMID:29151331 | sexual dimorphism, ISO PMID:29516665
- Ercc2: ISO PMID:16951227; ISO from ClinVar PMID:25741868
- Ercc3: ISO PMID:16951227
- Ercc4: ISO PMID:16951227
- Ercc6: ISO PMID:16951227; ISO PMID:29151331 | susceptibility, ISO PMID:17119055
- Ercc6l: exacerbates, ISO PMID:31289493
- Esr2: susceptibility, ISO PMID:21884200
- Exo1: ISO from ClinVar PMID:28492532
- Ezh2: ISO PMID:21539681 | disease progression, ISO PMID:21926398; ISO PMID:26871294
- F7: ISO PMID:19062044
- Fan1: ISO from ClinVar PMID:22561515
- Fancb: ISO from ClinVar PMID:28492532
- Fanci: ISO from ClinVar PMID:25741868
- Fasn: ISO PMID:32525817
- Fat1: sexual dimorphism, ISO PMID:33106877
- Fbn2: ISO from ClinVar PMID:18414213
- Fbxw7: ISO from ClinVar PMID:28492532
- Fgfr3: ISO from OMIM; ISO from ClinVar PMID:10; ISO from ClinVar PMID:10053006; 2 more
- Fgfr4: ISO PMID:24503538
- Fig4: ISO from ClinVar PMID:25741868
- Flcn: ISO from OMIM; ISO from ClinVar PMID:12204536; ISO from ClinVar PMID:12843323; 1 more
- Fosl2: ISO PMID:30114390; ISO PMID:35034245
- Foxa1: disease progression, ISO PMID:27484093; ISO PMID:31081047
- Foxp3: ISO PMID:24291052
- Frem1: ISO from ClinVar PMID:25741868
- Fsd2 (fibronectin type III and SPRY domain containing 2): ISO from ClinVar PMID:28492532
- Gad1: severity, ISO PMID:26549033
- Galnt12: ISO from ClinVar PMID:16199547; ISO from ClinVar PMID:17576681; ISO from ClinVar PMID:19617566 | susceptibility, ISO from OMIM
- Gata1 (GATA binding protein 1): disease progression, ISO PMID:31069596
- Gclc: ISO PMID:8705999
- Gcnt2: ISO from ClinVar PMID:25741868
- Gli1: ISO PMID:22901214
- Gm14137: ISO from ClinVar PMID:28492532
- Gnpat: ISO from ClinVar PMID:25741868
- Gpt2: ISO from ClinVar PMID:25741868
- Gpx1 (glutathione peroxidase 1): ISO PMID:25550558 | susceptibility, ISO PMID:19428376
- Gpx2 (glutathione peroxidase 2): disease progression, ISO PMID:18479189
- Gpx4: susceptibility, ISO PMID:20378690
- Grem1 (gremlin 1, DAN family BMP antagonist): ISO from ClinVar PMID:22561515
- Grhl2: ISO from ClinVar PMID:24033266
- Grin2a: ISO PMID:17922030 | sexual dimorphism, ISO PMID:33106877
- Grp: ISO PMID:30146822
- Gsn: ISO from ClinVar PMID:25741868
- Gstm1: ISO PMID:10445390; ISO PMID:26406947 | disease progression, ISO PMID:27893202
- Gstt1: ISO PMID:16051638; ISO PMID:26406947 | severity, ISO PMID:30106268
- Gtpbp3: ISO from ClinVar PMID:28492532
- Gucy2c: ISO from ClinVar PMID:25741868
- H2-Ab1: ISO PMID:31001878
- Hadhb: ISO from ClinVar PMID:25741868
- Hcn4: ISO from ClinVar PMID:28492532
- Hdac1 (histone deacetylase 1): ISO from ClinVar; ISO PMID:23724067
- Hdac3: ISO from ClinVar; ISO PMID:23724067
- Hdac5: ISO PMID:23724067
- Hdac7: ISO PMID:23724067
- Hfe: susceptibility, ISO PMID:10383894
- Hif1a: ameliorates, ISO PMID:30789971
- Hilpda (hypoxia inducible lipid droplet associated): ISO PMID:23916472 | disease progression, ISO PMID:23916472
- Hk1: ISO PMID:19877886
- Hmgcs2: ISO from ClinVar PMID:28492532
- Hnf1a: ISO PMID:27433921 | treatment, ISO PMID:29066969
- Hnrnpk (heterogeneous nuclear ribonucleoprotein K): severity, ISO PMID:21194727
- Hnrnpu: ISO PMID:21194727
- Hps1: ISO from ClinVar PMID:25741868
- Hps5: ISO from ClinVar PMID:25741868
- Hspa8: disease progression, ISO PMID:19578980
- Htra1 (HtrA serine peptidase 1): ISO PMID:28586045 | exacerbates, ISO PMID:32486357
- Htra2: exacerbates, ISO PMID:32486357
- Ier2: ISO PMID:34311674
- Ift54 (intraflagellar transport 54): ISO from ClinVar PMID:28492532
- Ift74: ISO from ClinVar PMID:28492532
- Ift81 (intraflagellar transport 81): ISO from ClinVar PMID:25741868
- Ikbkg: IPI PMID:28502111
- Ikzf1: ISO PMID:29780264; ISO PMID:31010820 | disease progression, ISO PMID:21737484; ISO PMID:25928810; ISO PMID:29796114; 1 more | exacerbates, ISO PMID:27726312; ISO PMID:29992492; ISO PMID:31909823; 1 more | severity, ISO PMID:31320627 | susceptibility, ISO PMID:33723131
- Il6: ISO PMID:28349833
- Insl3: ISO from ClinVar PMID:25741868
- Irf6 (interferon regulatory factor 6): ISO from ClinVar PMID:19449419
- Irs4: ISO PMID:29353348 | disease progression, ISO PMID:29185229; ISO PMID:30410539
- Islr2: ISO from ClinVar PMID:28492532
- Itch: ISO from ClinVar PMID:25741868
- Itga7: ISO from ClinVar PMID:24033266
- Itpkc: susceptibility, ISO PMID:33470690
- Itsn2: ISO from ClinVar PMID:28492532
- Jak1: ISO from ClinVar PMID:28492532 | disease progression, ISO PMID:28539123 | severity, ISO PMID:29121062
- Junb: ISO PMID:33299340
- Katnip: ISO from ClinVar PMID:25741868
- Kbtbd13: ISO from ClinVar PMID:25741868
- Kdm3b: severity, ISO PMID:22345654
- Kdm4b: ISO from ClinVar | treatment, ISO PMID:24473398
- Kdm5c: ISO PMID:32552762
- Kdm6a: ISO from ClinVar PMID:18414213 | ameliorates, ISO PMID:31139021
- Kdr: treatment, ISO PMID:22182247
- Kif18a: disease progression, ISO PMID:21213216
- Kif2c: disease progression, ISO PMID:18506187
- Kl: ISO from ClinVar PMID:25741868
- Klf13: ISO from ClinVar PMID:22561515
- Kras: ISO from ClinVar PMID:11668624 | disease progression, ISO PMID:22971512
- Krt20: disease progression, ISO PMID:23322277
- L1cam: severity, ISO PMID:17873897
- Lama5 (laminin, alpha 5): ISO from ClinVar PMID:25741868
- Lats2: treatment, ISO PMID:32682784
- Lct (lactase): ISO from ClinVar PMID:25741868
- Lctl: ISO from ClinVar PMID:28492532
- Ldlr: ISO from ClinVar PMID:20145306
- Lif: disease progression, ISO PMID:29899555
- Lig4 (ligase IV, DNA, ATP-dependent): ISO PMID:24282031
- Lox: severity, ISO PMID:21282564
- Lrp1b: exacerbates, ISO PMID:31693169; ISO PMID:33836681
- Lrp5: ISO from ClinVar PMID:15024691
- Lrrc57: ISO from ClinVar PMID:28492532
- Lss: ISO from ClinVar PMID:25741868
- Map2k2 (mitogen-activated protein kinase kinase 2): ISO PMID:28000901
- Map2k4 (mitogen-activated protein kinase kinase 4): ameliorates, ISO PMID:19610067 | severity, ISO PMID:28423721
- Map3k8: disease progression, ISO PMID:23322277; ISO PMID:29763718
- Map4k4: ISO PMID:25602366; ISO PMID:29138007 | exacerbates, ISO PMID:27882171
- Mapk14: exacerbates, IMP PMID:22828150
- Mapk8ip3 (mitogen-activated protein kinase 8 interacting protein 3): ISO from ClinVar PMID:25741868
- Mapk9: treatment, ISO PMID:25205654
- Mars1: ISO from ClinVar PMID:25741868
- Mcc: ISO from ClinVar; ISO from OMIM
- Mcl1: disease progression, ISO PMID:29899555; ISO PMID:32619164
- Mfge8: ISO from ClinVar; ISO from ClinVar PMID:28492532
- Mfn2: ISO from ClinVar PMID:16043786
- Mir106a: ISO PMID:23322774
- Mir106b: ISO PMID:23322774
- Mir107: ISO PMID:23322774
- Mir128-2: ISO PMID:23322774
- Mir130a: ISO PMID:23322774
- Mir130b: ISO PMID:23322774
- Mir141 (microRNA 141): ISO PMID:23322774
- Mir142: ISO PMID:23322774
- Mir143: ISO PMID:31245295
- Mir145a: ISO PMID:19242066 | sexual dimorphism, ISO PMID:29552756
- Mir146: ISO PMID:23322774
- Mir146b: ISO PMID:23322774
- Mir148b: ISO PMID:23322774
- Mir150: ISO PMID:23758639
- Mir151: ISO PMID:23322774
- Mir152: ISO PMID:20422307; ISO PMID:26958084
- Mir154: ISO PMID:24242044
- Mir155: ISO PMID:28418858 | disease progression, ISO PMID:27856635; ISO PMID:29361687
- Mir15b (microRNA 15b): ISO PMID:23322774
- Mir17: ISO PMID:23322774
- Mir18: ISO PMID:23322774
- Mir182: ISO PMID:23322774
- Mir1839: ISO from ClinVar PMID:28492532
- Mir186: ISO PMID:23322774
- Mir18b (microRNA 18b): ISO PMID:23322774
- Mir193a: ISO PMID:23322774 | disease progression, ISO PMID:23758639 | treatment, ISO PMID:34299137
- Mir193b: ISO PMID:29226653
- Mir19a (microRNA 19a): ISO PMID:23322774
- Mir19b-1: ISO PMID:23322774
- Mir200a: ISO PMID:23322774
- Mir200c (microRNA 200c): treatment, ISO PMID:25205654
- Mir20a: ISO PMID:23322774
- Mir20b: ISO PMID:23322774
- Mir210: ISO PMID:23322774
- Mir211: ISO from ClinVar PMID:22561515
- Mir21a: ISO PMID:22638884; ISO PMID:27876571; ISO PMID:29928882 | ameliorates, IMP PMID:27876571 | disease progression, ISO PMID:19921579 | exacerbates, ISO PMID:26957558 | severity, ISO PMID:26419959 | sexual dimorphism, IEP PMID:29552756
- Mir221: ISO PMID:23322774; ISO PMID:24931456
- Mir222: ISO PMID:24931456
- Mir223: ISO PMID:23322774
- Mir224: ISO PMID:23322774; ISO PMID:25919696
- Mir23a: disease progression, ISO PMID:23758639
- Mir23b: ISO PMID:23758639
- Mir27a: ISO PMID:23322774
- Mir27b: ISO PMID:23322774
- Mir30b (microRNA 30b): disease progression, ISO PMID:24293274
- Mir31 (microRNA 31): ISO PMID:23322774; ISO PMID:26173758; ISO PMID:29928882 | disease progression, ISO PMID:28600172; ISO PMID:30396078 | exacerbates, ISO PMID:19242066 | treatment, ISO PMID:32682784
- Mir331: ISO PMID:23322774
- Mir335 (microRNA 335): ISO PMID:23322774
- Mir342: ISO PMID:23758639
- Mir34a: ISO PMID:23322774
- Mir376c: ISO PMID:23322774
- Mir423: ISO PMID:23322774
- Mir429: ISO PMID:23322774
- Mir452: ISO PMID:23322774
- Mir483: ISO PMID:23758639
- Mir592: ISO PMID:27661126
- Mir93 (microRNA 93): ISO PMID:23322774
- Mir98: ISO PMID:23322774
- Mirlet7e: ISO PMID:23322774
- Mlh1: ISO PMID:10598809; ISO from ClinVar PMID:11726306
- Mlh3: ISO from ClinVar PMID:11317354; ISO from ClinVar PMID:25741868 | sexual dimorphism, ISO PMID:29516665 | susceptibility, ISO from OMIM
- Mmp2: ISO PMID:30789971
- Mmp9: ISO PMID:21839130 | treatment, ISO PMID:32682784
- Msh2 (mutS homolog 2): ISO from ClinVar PMID:11208710; ISO PMID:14735197; ISO PMID:25561800; 1 more
- Msh6: ISO from ClinVar PMID:10537275
- Mthfs: ISO from ClinVar PMID:28492532
- Mtmr10: ISO from ClinVar PMID:22561515
- Mttp: ISO from ClinVar PMID:25741868
- Mutyh: ISO from ClinVar PMID:11818965; ISO from ClinVar PMID:15890374

Disease: colorectal cancer
A large intestine cancer that is located in the colon and/or located in the rectum.
Identifier: DOID:9256
Synonyms: colorectal cancers; CRC; malignant colorectal neoplasm; PLA2G2A-RELATED CONDITION; SMAD7-related condition
Parent terms: is a large intestine cancer; is a Colorectal Neoplasms
Child terms with annotated genes: colorectal carcinoma (3183); rectum cancer (22); colon cancer (3240); Oligodontia-Colorectal Cancer Syndrome (2); Colorectal Cancer 10 (12)
